Organism: Mus musculus
Source: miEAA, miRTarBase mature

microRNAs (12):
- mmu-miR-381-3p
- mmu-miR-1954
- mmu-miR-804
- mmu-miR-298-5p
- mmu-miR-709
- mmu-miR-759
- mmu-miR-1199-5p
- mmu-miR-5106
- mmu-miR-3089-5p
- mmu-miR-1195
- mmu-miR-665-3p
- mmu-miR-539-3p

microRNA set: Zfp558
